Gene list: C-fiber
Species: Homo sapiens
Database: Harmonizome dataset COMPARTMENTS Text-mining Protein Localization Evidence Scores 2025
Description: The axon of a dorsal root ganglion cell that are responsive to pain and temperature. C-fibers are small in diameter (0.2-1.5 um) and unmyelinated. (Gene Ontology, GO_0044299)
Link: http://amigo.geneontology.org/amigo/term/GO:0044299
Set type: cellular component
Association: protein-cellular component associations from automated text-mining of biomedical literature
Measurement: association by text-mining

Genes (1000):
TRPV1 TAC1 TRPA1 SCN10A KNG1 TRPM8 P2RX3 SCN9A NGF MRGPRD SCN11A TRPV4 P2RX2 ANK1 PIEZO2 ASIC3 TRPV3 NTRK1 TRPV2 FOS OPRM1 BDNF UCHL1 SCN3A CALCA
GALP GFRA3 SCN8A CALCB GDNF RAMP1 IL1B GRPR IL31 CPAMD8 SCN1A DHX34 PDYN NPY KCNK4 IL6 PRKCG KCNK2 RARS1 NTRK2 TACR2 UCMA ARTN TRPM3 SST
CACNA1H TNF CALCRL TAFA4 PNOC KCNK18 KCNK10 ADCYAP1 GFRA2 IL31RA SLC17A8 POMC SLC17A6 CACNA1B NTRK3 PRDM12 AVIL ASIC2 OXT ATF3 TH HTR1B P2RX4 TAC3 SLC12A5
NPY2R NTF3 PRKACG TRPC7 PRKACB NGFR LNP1 NTF4 EDN1 MRGPRX1 CCL2 BHLHE22 PENK PTGS2 GRIN2B KRT76 HRH4 KCNQ2 P2RX1 IL10 HTR1D LIPN TSLP FBF1 PIEZO1
F2RL1 HTR3A RBFOX3 KCNA4 INS CX3CL1 AIF1 SCN2A IL4 HTR1A GFRA1 NAV1 IL1A CRH NEFH CXCL8 PVALB SCN4A TRPC5 PLCB3 HRH3 SCN5A ACE KCNS1 PXDNL
PXDN PIRT ENTHD1 NRTN IL13 NTS KCNA3 RIPK2 KCNA2 VIPR2 KCNA1 TLR4 NPY1R KCNK9 MRGPRX2 NANOS1 KCNQ3 GFAP ASIC1 SLC17A7 LEP PRG2 OSMR FA2H ASIC4
TACR3 KCND3 IL17F EPRS1 KCND1 KCNQ5 P2RY2 CACNA1A TLX3 TPRA1 GAP43 CNTNAP1 HCRT SEMA3A CCR2 CREB1 GAD1 IFNG KCNC4 IL5 KCNK3 SLC12A2 CX3CR1 OXTR ADM
HTR2A TRPC4 TRPC1 SLC6A5 TRPC3 GPNMB POTEF GAPDH GNAQ NMBR P2RY1 MMP12 TRPM4 TGFB1 P2RY12 PTGER3 SLC32A1 BDKRB2 RET VIPR1 IAPP STOML3 SNAP25 ADORA1 GALR2
ADRB2 GAD2 NRG1 CACNA1G KCND2 IL33 PCSK5 PCDHA4 JUN NAT8 P2RY6 HTR1F CXCL1 KCNK1 HRH2 LPAR3 GRIA1 IL2 PTGER4 TMEM100 SCG2 NPPB CCKAR MAPK3 SH2D3C
GALR1 CSRP1 P2RY4 UCN3 AGXT TRPC6 LPAR1 CD4 CRLF2 CALM3 NPFF GPR55 GRIN2A IL18 GPR65 COMT CALML4 PANX1 CALML5 AKT1 EDNRB CALML6 CALML3 CCL5 PMEPA1
EDNRA CACNA1E KCNC1 GLRA3 KCTD11 RAMP3 RAMP2 P2RX7 ITGAM TMEM150C PAX2 S1PR3 CHRNA3 GRIK1 POU4F1 GCG TRPM5 SCN1B CCL3 SCT AVPR1A TAFA1 CALB2 CSF1 ADM2
CYSLTR2 PTGS1 AKR1B1 EPHB1 GRIA4 NPR1 TAC4 SLC1A2 TRPV5 ADRB3 CMA1 GHRL DPYSL2 ANK3 TRPM1 GAST SLC18A3 KCNA6 CCL28 GALR3 CPZ PHOX2B PYY RUNX1 ATP12A
ATP4A MMP9 PIK3CG GRM5 S100B NANOS3 SRC MDFIC2 TRPV6 LOX IGF1 KCNB1 CCL11 NFKB1 P2RX5 GRM4 GRIN2D PTGIR KCNMA1 CAV3 BDKRB1 DBH ANO1 PDE5A GPRIN1
SLC6A4 EFNB1 PTH2R PIK3CB ADCYAP1R1 CLSTN1 CALB1 ARRB2 PIK3CA TMEM233 CD8A IL1R1 LAPTM4A CAV2 P2RY14 MAPK11 MPZL1 MGLL KCNJ10 KCNK16 NMU ENPP2 SIGMAR1 ADORA2A CALCR
SCN4B NF1 STAT3 GRM2 CXCL10 PRKG1 TMEM120A ARRB1 COPS3 KCNK5 CNTNAP2 AMH CRHR1 PCDHA6 TLR2 NEUROG2 RIC8B GRIN2C SP9 GJA1 HTR2B EIF2AK3 LPAR5 TLR7 KCNQ4
EGF MAPK14 MAG PSPN HTR3B CD68 CACNA1C P2RX6 CNTF CXCR2 CCL21 ADRA1A TTR NEUROG1 CXCL12 TRPM7 LTB4R SYP TLR5 IL22 CDK5 MAPK13 HBEGF MAPK12 CACNA1D
TNFRSF1A CTSS IL4R LEPROT EFNB2 CSF2 ACHE MTOR KCNV1 PTGER1 HCRTR1 CASP3 CMKLR1 EGR2 FLG GRIK5 CRCP P2RY13 RHOD MYH14 NR1I2 LMX1B DNAH8 ATP1A2 PPAN-P2RY11
PIK3C3 SORD GRK2 PTGES GPBAR1 FLG2 GRIK3 EDN3 GPHN PPIG PRL TMEM45B SCG3 SCN3B NF2 PTGDR2 CRHR2 CCM2 GLP1R CYSLTR1 TNFSF11 RHOA GPSM2 KCNQ1 RNASE3
NEFL NMUR1 PKD2L1 KARS1 KCNT1 GPR32 HMGB1 HTR7 REST ICAM1 ANK2 GPR151 SAA2 LRTOMT GPR68 PROK2 GRM1 HTR2C CCL17 PISD SOX10 CYP3A4 MC1R TUBB3 CCL4
CXCR4 KCNB2 GPR18 SYN1 ADRA2A ADORA3 LLGL1 KCNK13 GPR83 KCNJ3 CASP6 HCN3 JAK2 PLXND1 CADM1 PRPH2 GRIA2 ESR1 PRKCE SLC1A3 EPHB2 GFRA4 SLC17A9 JAK1 GRM8
CXCR3 FN1 NR3C1 F2R FYN EFNB3 TBPL1 ISL1 KIT MPO SCN7A ABCC8 CAMK2A EGFR CAV1 TLR3 NAPEPLD RAPGEF3 ESR2 GHSR PPARG LOC107987479 LAP3 EGR1 SLC1A1
CCR1 CACNA1S IL6ST CACNA2D1 SNCA PRX CNDP2 LTB4R2 CASP1 RNMT ENTPD1 MMP3 CCL22 BCHE IFNA1 KITLG GLUL CCR5 NUCB2 SYNPR DPP4 GRIK4 KCNC3 NFASC THY1
MAOA DRD2 SSTR2 HIF1A CCKBR ADRA1D OPRD1 TSPO ACRV1 KCNH2 KCNJ8 PTRH2 NT5C3B KCNJ11 IL9 CTNNB1 FOXP2 ASIC5 IL13RA1 GSTM1 FPR2 ACE2 HMOX1 IL1RN PROKR2
SHOX2 NPPA NANOS2 KDELR2 GPER1 TRPM6 KYNU MYD88 VCAM1 KLK5 KCNK15 ITIH4 LIF STOM RUNX3 CLCA4 PLP1 PCSK7 LBX1 EPX PTH2 ISL2 RAPGEF4 TNFRSF11B UPK2
FOSB STAP2 ITPR1 PLAT SSTR4 CSF1R CLCA2 PECAM1 UCN MAOB KCNS3 GJB1 HCN4 FGF7 TNXB PTPRC TRPM2 SCN2B ACP3 KLK11 FGF3 DCUN1D2 AHR GRIA3 SLC6A1
NMS CARTPT ECEL1 DNTT PKD2L2 PPARA SPINT2 AVPR1B RYK FGFR3 CACNG2 CBR1 CXCL9 NTN4 OPN4 UPK3A S1PR2 NCAM1 CCL1 ADRA2B GPR4 KDR MRGPRX4 NTN1 FGF9
NALCN SELL KCNJ6 KCNN4 SYN2 APOE SELE TPM3 MINDY4 SYN3 FGF13 CSF3 MUC5AC AGRP GRM6 PTGFR CREM PPIAP39 FGF18 LPAR4 CHRM4 MMP2 KCNK17 ADIPOQ SDF4
IL3 KCNK7 MAPK1 ENTPD3 TRH SLC19A1 APP C5AR1 RPS6KB1 STIM1 PPY KCNK12 ITGAX GRM7 KCNIP2 PHOX2A EFNA5 ENTPD8 IL6R AVPR2 POSTN CHRM1 CCR3 ADRA2C ENTPD2
SPTLC1 AQP5 OCLN ATOH1 AK1 AKAP5 ACAN TRIM32 HPRT1 PHF12 CORT PRKCA GPX3 SLC6A13 C2CD2 DAGLA FGF6 EARS2 TGFA NECAB2 AANAT PRKCB TMEM35A PLPPR3 PXMP2
GSK3B FGF17 NAAA SPRR1A ITPR3 TIMP1 ERLN ITGAD MAPK8 CLCA1 GPT VPS18 CYP19A1 NCMAP THBS4 ADGRG6 SCRT1 PDE4A FGF22 CAMK4 CXCL13 NRP1 ECE1 FGF16 ADRA1B
FGF20 SARM1 CXCR1 PLXNC1 SV2A MMP24 CACNA1F SORT1 L1CAM OSTF1 CHODL GPX2 IL15 FGF5 KCNN1 FGF4 GCH1 ELANE NLRP3 PMCH TJP1 CKMT1B GNA12 FGF10 FGF8
FZR1 EXOC1L NECTIN1 GABRB3 CKB MOXD1 MAPK7 MUC5B ADRB1 F2RL2 CADM3 BCL2 IL11 GPX6 CHRM3 FCGR1A ATP7A GPX5 GPX8 MECP2 CKMT2 GPX7 FXYD7 SOS1 FXYD2
LOC124905743 VWF CKM USP5 AGER EPHA1 HDAC9 VAMP1 CPEB3 BGLAP FCGR3B TLR9 MRLN GATA3 AREG PLA2G2A NFKBIA GSR CCL27 CXCL5 FUS ADA IL7 CAMK2G MMP13
FABP7 EPHA4 CHAMP1 IRF8 REL SEMA3F NES NPIPA5 DRD1 KCNS2 TCF7L1 TAS1R3 LTK SELENOP DRGX AGTR1 TMEM119 TP53 SHH NR2C2 MCOLN1 GPR132 SYT1 ALDH7A1 ERBB2
LCN2 WNK1 GJD2 CNTN1 SPTLC2 SOX2 EIF4E VGF MMP1 LGI1 IFNA2 ALKAL1 LGALS3 SLC6A3 CADM4 PIN4 LGI4 RPTOR TAFA3 B2M EPHB6 CD34 NUDT9 LOXL2 SIRT1
CD163 CPEB1 CCL20 NFE2L2 ANGPT1 KCNK6 COPS9 GPR26 ALPP SLC29A1 PIANP KCNIP3 HTR3C CXCL11 IFNA17 C1D SLC6A2 MAF IRF5 LYN C3 CD86 KCNA5 EIF4EBP1 AOC1
CD207 ERBB3 GLRA1 ALOX15 HOMER1 SEMA3C CCN2 CPEB2 IFNB1 SERPINE1 KCNA10 CCL24 DBX1 NPIPB11 IL37 S1PR1 FFAR3 GLB1 PRDM2 DPP10 IFNA10 STAT1 CYP2C19 GABRA1 LPAR2
NOX1 MMP8 CYCS PKD1L3 PKD1 ZSCAN20 IL10RA GPKOW ITCH ALKAL2 A2M NRCAM ETV1 PRKD2 ALDH18A1 FOXP3 ERVW-1 POU3F1 MSTN PLXNA1 POU4F2 FMR1 CYP1A2 SNAP23 WNT3A
LRP5 GHRH NRN1 CDH2 PLCG1 IL24 CXCL2 UCP1 MC4R TECR PAX6 INSR CA3 AQP2 C1QTNF1 IFNA16 PLG IFNA21 IFNA7 STMN2 CPEB4 STK11 TRAPPC10 IFNA6 IFNA8
SLC2A4 IFNA14 KCNAB2 VEGFC CHGB IFNA5 IL17RA HECA MRC1 PAX3 TINAGL1 TAS1R2 HEYL GPR37 KCNE1 TNFRSF1B CYBB COL15A1 CELF6 RARRES2 IFNA13 CDH9 SHANK3 KCNT2 FLT1
